Organism: Homo sapiens
Source: singleCellBase
Tissue: Thymus

Markers, PMID 32079746 (20):
AC011893.3, ADGRG1, ATP6AP1L, CDK6, CDK6-AS1, DENND10, FXYD2, GON4L, IGLL1, IL7R, JCHAIN, MAD2L2, MAP1A, MT2A, PCGF5, PRPS2, PTCRA, SELL, TRDC, UHRF1

Cell type: Dn(p), Thymus
Papers: A cell atlas of Human thymic development defines T cell repertoire formation
